Organism: Homo sapiens
Source: Enrichr library Jensen TISSUES
Set type: genes or proteins expressed in a tissue or cell type
Resource: http://tissues.jensenlab.org/

Genes (10):
- AFTPH (aftiphilin)
- CTNNB1 (catenin beta 1)
- CYP24A1 (cytochrome P450 family 24 subfamily A member 1)
- GPR39 (G protein-coupled receptor 39)
- LACTB2 (lactamase beta 2)
- PTGS2 (prostaglandin-endoperoxide synthase 2)
- SLC16A1 (solute carrier family 16 member 1)
- SLC44A4 (solute carrier family 44 member 4)
- TFIP11 (tuftelin interacting protein 11)
- XK (X-linked Kx blood group antigen, Kell and VPS13A binding protein)

Gene list: Colonocyte
